cell part morphogenesis (GO:0032990)
Caenorhabditis elegans, WormEnrichr library Coexpression Predicted GO Biological Process 2018

Set type: genes predicted for the term from their co-expression with genes already linked to it

Genes (200):
abce-1, abhd-3.2, AC3.5, acn-1, act-1, act-5, acy-3, adt-2, agef-1, ahcy-1, aldo-1, alp-1, amt-4, apy-1, aqp-7, asb-2, atad-3, atp-2, B0198.3, bar-1, bckd-1A, bckd-1B, blmp-1, C05C8.7, C14B9.2,
C14H10.3, C18B2.5, cept-1, copa-1, copb-1, copb-2, copd-1, copg-1, coq-1, coq-8, cox-15, cpna-1, cpr-5, cra-1, cri-3, csq-1, ctsa-2, ctsa-3.1, ddl-3, deb-1, dhcr-24, dpy-1, dpy-18, dpy-8, dpyd-1,
dre-1, drr-2, ears-1, eat-17, eat-6, ech-5, eef-1A.1, eef-1A.2, eef-2, eelo-2, egl-13, elo-2, elo-3, emb-9, epg-3, eps-8, erfa-3, erm-1, etfa-1, F09E5.3, F43B10.1, F46B6.6, fars-1, fars-3, fce-1,
gas-1, gck-3, gfm-1, gly-3, gly-5, gon-1, got-1.2, gpd-2, grh-1, gsy-1, haf-4, haf-6, haf-9, hda-4, hlb-1, hsp-6, hsp-60, hxk-2, hyl-2, K02F3.2, kat-1, kcc-1, kin-2, laf-1, ldp-1,
let-2, let-653, let-754, let-805, lev-11, lin-42, mars-1, mbl-1, mca-3, mdh-1, mdh-2, meic-1, men-1, mig-6, mppa-1, mppb-1, mrp-1, mrps-15, mrps-9, mup-2, mxl-3, myo-3, myrf-1, nep-2, nhl-1,
nhx-8, nkb-1, nol-6, nra-2, nuo-5, par-1, pat-12, pat-2, pat-4, pcp-3, pcp-4, pept-1, pgk-1, phy-2, pmt-2, pph-5, pry-1, pxn-2, rack-1, rfgp-2, rig-6, rpl-6, rpl-8, rps-4, rpsa-1,
sdha-1, sec-23, sec-61.A, set-27, sgt-1, shn-1, smp-2, soc-2, spg-7, spl-1, sptl-1, sqd-1, srf-3, srpa-72, strt-10, syg-1, T04B8.5, T16G12.1, tars-1, tax-6, tfg-1, tln-1, tnt-2, tomm-40, tpi-1,
trak-1, tsg-101, tsn-1, tsp-14, tub-2, tufm-1, tufm-2, uba-5, ucr-1, unc-11, unc-116, unc-52, unc-54, unc-60, vab-19, vha-12, vha-16, vha-20, vha-4, vha-6, wars-1, Y16B4A.2, Y41D4A.4, zfh-2, zoo-1
